# sick sinus syndrome

Organism: Saccharomyces cerevisiae S288C
Source: Alliance of Genome Resources disease annotations
Evidence codes: IEA electronic annotation

A condition caused by dysfunctions related to the SINOATRIAL NODE including impulse generation (CARDIAC SINUS ARREST) and impulse conduction (SINOATRIAL EXIT BLOCK). It is characterized by persistent BRADYCARDIA, chronic ATRIAL FIBRILLATION, and failure to resume sinus rhythm following CARDIOVERSION. This syndrome can be congenital or acquired, particularly after surgical correction for heart defects.

Associated genes (3):
- CCH1 (calcium channel protein CCH1): implicated via orthology, IEA based on Cacna1d (Mmu), SCN5A (Hsa)
- MYO1 (myosin 1): implicated via orthology, IEA based on MYH6 (Hsa)
- STE4 (G protein subunit beta): implicated via orthology, IEA based on GNB2 (Hsa)

Identifier: DOID:13884
Synonyms: Sick Sinus Node Syndrome; Sinus Node Disease; Sinus Node Diseases; sinus node dysfunction; sinus node infection
Parent terms: is a sinoatrial node disease; is a syndrome; is a Sinus Arrhythmia; is a Heart Block
